microRNA set: AC009299.2
Species: Homo sapiens
Database: miEAA, NPInter mature

microRNAs (11):
hsa-miR-23b-3p, hsa-miR-23c, hsa-miR-15b-5p, hsa-miR-6884-5p, hsa-miR-371a-3p, hsa-miR-497-3p, hsa-miR-29a-5p, hsa-miR-130a-3p, hsa-miR-29b-2-5p, hsa-miR-23a-3p, hsa-miR-217-5p
